cytoplasmic side of trans-Golgi network transport vesicle membrane
Rattus norvegicus, Gene Ontology annotations

The leaflet of the trans-Golgi network transport vesicle membrane that faces the cytoplasm, including any protein embedded in, attached to, or peripherally associated with it.

Identifier: GO:0098541
Synonyms: external side of trans-Golgi network transport vesicle membrane
Parent terms: is a cytoplasmic side of transport vesicle membrane; part of trans-Golgi network transport vesicle membrane
Aspect: cellular component
Evidence codes: IEA electronic annotation; ISO sequence orthology

Genes annotated directly (1):
- Ap4b1 (adaptor related protein complex 4 subunit beta 1): located in, IEA; ISO
